Organism: Mus musculus
Source: Mouse Genome Informatics, Mammalian Phenotype annotations of single-gene genotypes

Genes whose perturbation gives this phenotype (16):
- Dcun1d1 (defective in cullin neddylation 1 domain containing 1): Dcun1d1<Gt(RRR261)Byg>/Dcun1d1<Gt(RRR261)Byg> PMID:21247897
- Eef1a2 (eukaryotic translation elongation factor 1 alpha 2): Eef1a2<wst>/Eef1a2<wst> PMID:7078649
- Fads2 (fatty acid desaturase 2): Fads2<tm1Mtna>/Fads2<tm1Mtna> PMID:19351970
- Fubp1 (far upstream element (FUSE) binding protein 1): Fubp1<tm1.1Dlev>/Fubp1<tm1.1Dlev> PMID:26774856
- Fus (fused in sarcoma): Fus<Gt(U3NeoSV1)HO14Ggh>/Fus<Gt(U3NeoSV1)HO14Ggh> PMID:10655065
- Mirc33: Mirc33<tm1.1Cwh>/Mirc33<tm1.1Cwh> PMID:22772450
- Myc (Myc proto-oncogene, bHLH transcription factor): Myc<tm1Atp>/Myc<+> PMID:11742404
- Polm (polymerase (DNA directed), mu): Polm<tm1Crey>/Polm<tm1Crey> PMID:12932354
- Prkdc (protein kinase, DNA activated, catalytic polypeptide): Prkdc<scid>/Prkdc<scid> PMID:6823332
- Rab13 (RAB13, member RAS oncogene family): Rab13<tm1.1Ktg>/Rab13<tm1.1Ktg> PMID:25074980
- Rassf5 (Ras association (RalGDS/AF-6) domain family member 5): Rassf5<tm1Kina>/Rassf5<+> PMID:15361866
- Rev1 (REV1, DNA directed polymerase): Rev1<tm1Ndew>/Rev1<tm1Ndew> PMID:16476771
- Sash3 (SAM and SH3 domain containing 3): Sash3<tm1Hlz>/Sash3<tm1Hlz> PMID:16227612
- Sgpl1 (sphingosine phosphate lyase 1): Sgpl1<Gt(OST58278)Lex>/Sgpl1<Gt(OST58278)Lex> PMID:19119317
- Traf2 (TNF receptor-associated factor 2): Traf2<tm1Mak>/Traf2<tm1Mak> PMID:9390694
- Was (Wiskott-Aldrich syndrome): Was<tm1Kas>/Was<tm1Kas> PMID:10544204

Phenotype: lymphoid hypoplasia
decrease in the number of normal cells in normal arrangement in the lymphoid tissue, typically resulting in decreased size
Identifier: MP:0002223
Synonyms: hypoplastic lymphoid organ; lymph organ hypoplasia
Parent terms: is a small lymphoid organs
